Pyoderma gangrenosum
Homo sapiens, Human Phenotype Ontology gene annotations

A deep skin ulcer with a well defined border, which is usually violet or blue. The ulcer edge is often undermined (worn and damaged) and the surrounding skin is erythematous and indurated. The ulcer often starts as a small papule or collection of papules, which break down to form small ulcers with a so called cat's paw appearance. These coalesce and the central area then undergoes necrosis to form a single ulcer.

Identifier: HP:0025452
Parent terms: is a Skin ulcer

Genes with this phenotype in their diseases (11):
- CLPB (ClpB family mitochondrial disaggregase): Autosomal dominant severe congenital neutropenia (ORPHA:486, occasional)
- ELANE (elastase, neutrophil expressed): Autosomal dominant severe congenital neutropenia (ORPHA:486, occasional)
- GFI1 (growth factor independent 1 transcriptional repressor): Autosomal dominant severe congenital neutropenia (ORPHA:486, occasional)
- MEFV (MEFV innate immunity regulator, pyrin): Sweet syndrome (ORPHA:3243, occasional); Sweet syndrome (OMIM:608068, 11/13)
- NFKB1 (nuclear factor kappa B subunit 1): immunodeficiency, common variable, 12 (OMIM:616576, 1/20)
- OTULIN (OTU deubiquitinase with linear linkage specificity): immunodeficiency 107 (OMIM:619986)
- PSTPIP1 (proline-serine-threonine phosphatase interacting protein 1): pyogenic arthritis-pyoderma gangrenosum-acne syndrome (OMIM:604416, 1/1)
- PTPN6 (protein tyrosine phosphatase non-receptor type 6): Sweet syndrome (ORPHA:3243, occasional)
- SRP19 (signal recognition particle 19): Autosomal dominant severe congenital neutropenia (ORPHA:486, occasional)
- TCIRG1 (T cell immune regulator 1, ATPase H+ transporting V0 subunit a3): Autosomal dominant severe congenital neutropenia (ORPHA:486, occasional)
- WDR1 (WD repeat domain 1): periodic fever, immunodeficiency, and thrombocytopenia syndrome (OMIM:150550, 2/6)
